GO term: (E,E)-geranyllinalool synthase activity
Species: Arabidopsis thaliana
Database: Gene Ontology annotations
Description: Catalysis of the reaction: (2E,6E,10E)-geranylgeranyl diphosphate + H2O = (6E,10E)-geranyllinalool + diphosphate.
Identifier: GO:0080013
Parent terms: is a carbon-oxygen lyase activity, acting on phosphates
Aspect: molecular function
Evidence codes: EXP inferred from experiment; IDA direct assay; IEA electronic annotation

Genes annotated directly (1):
- TPS04 (terpene synthase 04): enables, IDA PMID:18398052; EXP PMID:18842097; IEA
